Organism: Caenorhabditis elegans
Source: Alliance of Genome Resources disease annotations
Evidence codes: IEA electronic annotation

Associated genes (1):
- fkh-7 (Fork-head domain-containing protein): marker via orthology, IEA based on Foxp1 (Rno)

Disease: trichostrongyloidiasis
A parasitic helminthiasis infectious disease that involves parasitic infection of animals and humans by nematodes of the superfamily Trichostrongyloidea.
Identifier: DOID:1255
Synonyms: trichostrongyloidiases
Parent terms: is a parasitic helminthiasis infectious disease; is a Strongylida Infections
